Compound: Bisphenol A diglycidyl ether
Species: Homo sapiens
Database: Probes & Drugs

Targets (8):
- MAPT (microtubule associated protein tau): biochemical pActivity 4.97
- ALDH1A1 (aldehyde dehydrogenase 1 family member A1): biochemical pActivity 4.35
- TP53 (tumor protein p53): biochemical pActivity 4.5
- HPGD (15-hydroxyprostaglandin dehydrogenase): biochemical pActivity 4.95
- CATSPER1 (cation channel sperm associated 1): activator
- HIF1A (hypoxia inducible factor 1 subunit alpha): biochemical pActivity 4.1
- TSHR (thyroid stimulating hormone receptor): biochemical pActivity 4.4
- PPARG (peroxisome proliferator activated receptor gamma): biochemical pActivity 4.0
